Relations of Homo sapiens CEP43 in curated interaction databases, through Pathway Commons

CEP43 interacts with ABL1 (BioGRID) [PMID 17888034]; ADSL (IntAct/BioGRID) [PMID 26638075]; AIPL1 (IntAct/BioGRID) [PMID 27173435]; AKAP1 (IntAct/BioGRID) [PMID 26638075]; AKAP11 (IntAct/BioGRID) [PMID 26638075]; AKAP9 (IntAct/BioGRID) [PMID 26496610]; ANKHD1 (IntAct/BioGRID) [PMID 26638075]; ANKRD17 (IntAct/BioGRID) [PMID 26638075]; ARFGEF3 (IntAct/BioGRID) [PMID 26638075]; ASCC1 (IntAct/BioGRID) [PMID 26496610]; B3GLCT (IntAct/BioGRID) [PMID 26496610]; BCL10 (IntAct/BioGRID) [PMID 26638075]; BLM (IntAct/BioGRID) [PMID 27173435]; BRCA1 (BioGRID) [PMID 22990118]; BTF3 (IntAct/BioGRID) [PMID 26496610]; CARMIL1 (IntAct/BioGRID) [PMID 26638075]; CC2D1A (IntAct/BioGRID) [PMID 26638075]; CCDC138 (IntAct/BioGRID) [PMID 26496610]; CCDC14 (IntAct/BioGRID) [PMID 24613305, 26496610]; CCDC18 (IntAct/BioGRID) [PMID 26496610]; CCDC61 (IntAct/BioGRID) [PMID 26496610]; CCDC77 (IntAct/BioGRID) [PMID 26496610]; CCHCR1 (IntAct/BioGRID) [PMID 26496610]; CCN2 (IntAct) [PMID 23142580]; CDC16 (BioGRID) [PMID 33961781].
CEP43 interacts with CDK5RAP2 (IntAct/BioGRID) [PMID 26496610, 35709258]; CEP120 (IntAct/BioGRID) [PMID 26638075]; CEP128 (IntAct/BioGRID) [PMID 26638075]; CEP131 (IntAct/BioGRID) [PMID 26496610]; CEP135 (IntAct/BioGRID) [PMID 26496610, 26638075]; CEP152 (IntAct/BioGRID) [PMID 26638075]; CEP170 (IntAct/BioGRID) [PMID 26496610]; CEP19 (IntAct/BioGRID) [PMID 25416956, 26186194, 26638075, 28514442, 28625565, 32296183 and 1 more]; CEP20 (IntAct/BioGRID) [PMID 26496610]; CEP290 (IntAct/BioGRID) [PMID 26496610, 26638075]; CEP295 (IntAct/BioGRID) [PMID 26496610]; CEP350 (IntAct/BioGRID) [PMID 16314388, 20360068, 26186194, 26496610, 26638075, 28514442 and 3 more]; CEP44 (IntAct/BioGRID) [PMID 26638075]; CEP63 (IntAct/BioGRID) [PMID 26638075, 35709258]; CEP72 (IntAct/BioGRID) [PMID 26496610]; CEP78 (IntAct/BioGRID) [PMID 26496610, 34259627, 35271311]; CEP89 (IntAct/BioGRID) [PMID 26638075]; CFAP184 (BioGRID) [PMID 33961781]; COBLL1 (IntAct/BioGRID) [PMID 26496610]; COPS4 (IntAct/BioGRID) [PMID 26638075]; CRYBG3 (IntAct/BioGRID) [PMID 26638075]; CSPP1 (IntAct/BioGRID) [PMID 26496610]; CSTF3 (BioGRID) [PMID 33961781]; CTSC (IntAct/BioGRID) [PMID 26496610]; CTTNBP2NL (IntAct/BioGRID) [PMID 26638075].
CEP43 interacts with DDB1 (BioGRID) [PMID 35271311]; DISC1 (BioGRID) [PMID 33961781]; DLG5 (IntAct/BioGRID) [PMID 26496610]; DNM2 (IntAct/BioGRID) [PMID 26638075]; DUSP16 (BioGRID) [PMID 33961781]; ELP3 (IntAct/BioGRID) [PMID 26496610]; ENAH (IntAct/BioGRID) [PMID 26638075]; ESCO1 (IntAct/BioGRID) [PMID 26496610]; ETF1 (IntAct/BioGRID) [PMID 26496610]; EXOC4 (IntAct/BioGRID) [PMID 26638075]; FAS (BioGRID) [PMID 34917906]; FBXO21 (IntAct) [PMID 26085330]; FBXO32 (BioGRID) [PMID 33462405]; FKBP15 (IntAct/BioGRID) [PMID 27173435]; GNS (IntAct/BioGRID) [PMID 26496610]; GOLGA1 (BioGRID) [PMID 34079125]; GOLIM4 (IntAct/BioGRID) [PMID 26496610]; GPATCH1 (IntAct/BioGRID) [PMID 26638075]; GPS1 (IntAct/BioGRID) [PMID 26638075]; GSK3A (BioGRID) [PMID 36779422]; GSK3B (IntAct/BioGRID) [PMID 29568061, 36779422]; HAUS8 (IntAct/BioGRID) [PMID 26638075]; HNRNPL (BioGRID) [PMID 28611215]; HPS5 (IntAct/BioGRID) [PMID 26496610]; IFT57 (BioGRID) [PMID 28625565].
CEP43 interacts with IFT81 (BioGRID) [PMID 28625565]; IFT88 (BioGRID) [PMID 28625565]; INPP5B (IntAct/BioGRID) [PMID 26496610]; KIAA0753 (IntAct/BioGRID) [PMID 24613305, 26496610]; KIAA1328 (IntAct/BioGRID) [PMID 26496610]; KIFC3 (IntAct/BioGRID) [PMID 26496610]; KLC1 (IntAct/BioGRID) [PMID 26638075]; KLC2 (IntAct/BioGRID) [PMID 26638075]; KLC4 (IntAct/BioGRID) [PMID 26638075]; KRT2 (BioGRID) [PMID 33961781]; LAMB1 (IntAct/BioGRID) [PMID 26496610]; LETM1 (BioGRID) [PMID 33961781]; LINC01587 (BioGRID) [PMID 28514442, 33961781]; LRRC47 (IntAct/BioGRID) [PMID 26638075]; LYN (IntAct/BioGRID) [PMID 26496610, 33961781]; MAPRE1 (IntAct/BioGRID) [PMID 16314388, 26496610, 34079125, 35271311]; MAPRE3 (BioGRID) [PMID 34079125]; MED4 (IntAct/BioGRID) [PMID 25281560]; MIB1 (IntAct/BioGRID) [PMID 26496610]; MIOS (IntAct/BioGRID) [PMID 27173435]; MOB4 (IntAct/BioGRID) [PMID 26638075]; MRE11 (IntAct/BioGRID) [PMID 26638075]; MSL3 (IntAct/BioGRID) [PMID 26186194, 28514442, 33961781]; N4BP3 (IntAct/BioGRID) [PMID 26496610]; NAGK (IntAct/BioGRID) [PMID 21900206].
CEP43 interacts with NAV1 (IntAct/BioGRID) [PMID 26638075]; NCKIPSD (IntAct/BioGRID) [PMID 26496610]; NCOR1 (IntAct/BioGRID) [PMID 26638075]; NIN (IntAct/BioGRID) [PMID 26638075]; NINL (IntAct/BioGRID) [PMID 26638075]; NR3C1 (IntAct/BioGRID) [PMID 26638075]; ODF2 (IntAct/BioGRID) [PMID 26638075]; OFD1 (IntAct/BioGRID) [PMID 26496610, 26638075]; OGT (BioGRID) [PMID 32994395]; P4HA3 (BioGRID) [PMID 33961781]; PACS1 (IntAct/BioGRID) [PMID 20360068]; PATZ1 (IntAct/BioGRID) [PMID 27173435]; PCM1 (IntAct/BioGRID) [PMID 26496610, 26638075]; PDE5A (IntAct/BioGRID) [PMID 27173435]; PEX5 (BioGRID) [PMID 33961781]; PIBF1 (IntAct/BioGRID) [PMID 26496610]; PIK3R4 (IntAct/BioGRID) [PMID 26496610]; PIP (BioGRID) [PMID 33961781]; PKD1L1-AS1 (IntAct/BioGRID) [PMID 28514442, 33961781]; PLK1 (IntAct/BioGRID) [PMID 26638075]; PLK4 (BioGRID) [PMID 27872092]; POTEI (IntAct/BioGRID) [PMID 26186194, 28514442, 33961781]; PPP2CA (IntAct/BioGRID) [PMID 18782753, 26496610, 35271311]; PPP2CB (IntAct/BioGRID) [PMID 18782753, 26186194, 26496610, 28514442, 33961781, 35271311]; PPP2R1A (IntAct/BioGRID) [PMID 19156129, 26496610, 28330616, 33961781].
CEP43 interacts with PPP2R1B (IntAct/BioGRID) [PMID 17540176, 33961781]; PPP2R3C (IntAct/BioGRID) [PMID 26186194, 26496610, 26638075, 28514442, 33961781]; PRKACB (IntAct/BioGRID) [PMID 26496610]; PRKAR1B (BioGRID) [PMID 33961781]; PRKAR2A (IntAct/BioGRID) [PMID 26496610]; RAB11FIP1 (IntAct/BioGRID) [PMID 26638075]; RAB2A (IntAct/BioGRID) [PMID 26638075]; RAB3IP (IntAct/BioGRID) [PMID 26638075]; RABL2A (BioGRID) [PMID 33961781]; RABL2B (BioGRID) [PMID 28625565, 33961781]; RABL3 (IntAct/BioGRID) [PMID 26496610]; RAD50 (IntAct/BioGRID) [PMID 26496610, 26638075, 33961781]; RBM5 (IntAct/BioGRID) [PMID 26496610]; RET (BioGRID) [PMID 26496610, 26638075]; RHOA (BioGRID) [PMID 33961781]; RIPK2 (IntAct/BioGRID) [PMID 26638075]; RITA1 (BioGRID) [PMID 33961781]; RNF10 (BioGRID) [PMID 33961781]; RPAP2 (IntAct/BioGRID) [PMID 26638075]; S100A1 (IntAct) [PMID 31837246]; S100A2 (IntAct) [PMID 31837246]; S100A3 (IntAct) [PMID 31837246]; S100A4 (IntAct) [PMID 31837246]; S100A5 (IntAct) [PMID 31837246]; S100A6 (IntAct/BioGRID) [PMID 28765046, 31837246].
CEP43 interacts with S100B (IntAct) [PMID 31837246]; S100P (IntAct) [PMID 31837246]; SASS6 (IntAct/BioGRID) [PMID 26638075, 34079125]; SAV1 (IntAct/BioGRID) [PMID 26638075]; SCLT1 (IntAct/BioGRID) [PMID 26496610, 26638075]; SLC16A1 (IntAct/BioGRID) [PMID 30021884]; SLFN11 (IntAct/BioGRID) [PMID 26638075]; SNX30 (IntAct/BioGRID) [PMID 26638075]; SP110 (IntAct/BioGRID) [PMID 26496610]; SPATS2 (IntAct/BioGRID) [PMID 26638075]; SPATS2L (IntAct/BioGRID) [PMID 26638075]; SPECC1L (BioGRID) [PMID 33961781]; SPICE1 (IntAct/BioGRID) [PMID 26496610]; SPRED1 (IntAct) [PMID 32814053]; SQSTM1 (BioGRID) [PMID 30581152]; SRA1 (IntAct/BioGRID) [PMID 26638075]; SRSF2 (IntAct/BioGRID) [PMID 26638075]; SSX2IP (IntAct/BioGRID) [PMID 26496610]; STK3 (IntAct/BioGRID) [PMID 26638075]; STK4 (IntAct/BioGRID) [PMID 26638075]; SUPT5H (IntAct/BioGRID) [PMID 27173435]; SYMPK (BioGRID) [PMID 33961781]; SYNE3 (BioGRID) [PMID 34079125]; SYNM (IntAct/BioGRID) [PMID 26496610]; TADA2B (BioGRID) [PMID 33961781].
CEP43 interacts with TAF12 (IntAct/BioGRID) [PMID 26638075]; TATDN3 (IntAct/BioGRID) [PMID 26496610]; TBC1D31 (IntAct/BioGRID) [PMID 26496610]; TIMM29 (IntAct/BioGRID) [PMID 26496610]; TLE5 (IntAct/BioGRID) [PMID 26496610]; TMEM256 (IntAct/BioGRID) [PMID 26638075]; TNIK (IntAct/BioGRID) [PMID 32707033]; TRIM52 (BioGRID) [PMID 33961781]; TTC3 (IntAct/BioGRID) [PMID 26496610]; TTLL5 (IntAct/BioGRID) [PMID 26496610]; TXLNA (IntAct/BioGRID) [PMID 26638075]; UNC45A (IntAct/BioGRID) [PMID 26638075]; UPF3A (IntAct/BioGRID) [PMID 26496610]; VASP (IntAct/BioGRID) [PMID 25416956, 28514442, 33961781]; WDR24 (IntAct/BioGRID) [PMID 27173435]; WDR83 (IntAct/BioGRID) [PMID 26638075]; WDR90 (IntAct/BioGRID) [PMID 26496610]; WHAMMP3 (BioGRID) [PMID 33961781]; WRNIP1 (BioGRID) [PMID 17888034]; XPO1 (BioGRID) [PMID 26673895]; YES1 (BioGRID) [PMID 33961781].